GO term: regulation of cell size
Species: Macaca mulatta
Database: Gene Ontology annotations
Description: Any process that modulates the size of a cell.
Identifier: GO:0008361
Synonyms: cell size control
Parent terms: is a regulation of cellular component size
Child terms with annotated genes: cell volume homeostasis (22); negative regulation of cell size (4); positive regulation of cell size (2); regulation of cell diameter (1); regulation of extent of cell growth (32)
Aspect: biological process
Evidence codes: IBA biological aspect of ancestor; IEA electronic annotation

Genes annotated directly (2):
- ARHGAP5 (Rho GTPase activating protein 5): involved in, IBA
- ARHGAP35 (Rho GTPase activating protein 35): involved in, IBA

Genes annotated directly: involved in, IEA (7):
MTPN, RAP1GAP2, MTOR, RPTOR, LAMTOR4, MSN, NHERF1

Further genes annotated to more specific terms (61):
DSCAM, GNB3, AQP12, MAP2, RTN4R, ULK1, RHOA, AKT1S1, EPHA7, TLR9, PTPRS, CLCN3, WNK3, LRRC8A, ISLR, GOLGA4, TRPV2, GPRC5B, DIP2B, ULK2, MT3, SEMA7A, KCNMA1, SLC12A1, CCDC51,
CDH2, VEGFA, OXSR1, BDNF, CLNS1A, DEPTOR, PRR16, CAV3, JUP, ABL1, SHANK3, AQP4, PLEK, CLN3, ABCB8, BMPR2, STK39, PLXNA4, EDN1, RTN4, MAP3K13, SEMA4D, P2RX7, ANO6, SEMA3A,
WNK1, AQP11, MEGF8, ISLR2, SLC12A6, LRRC8E, VIM, POU4F2, PLXNA3, ZFYVE27, SEMA3G
